Organism: Homo sapiens
Source: Enrichr library BioPlex 2017
Set type: proteins that physically interact with the named protein or belong to its complex
Resource: http://bioplex.hms.harvard.edu/

Genes (14):
BUB1, BUB3, DSN1, ETFB, MLF1, NCAPH2, NSL1, PMF1, PPP1CA, PPP1CC, SPC24, SPC25, VPS28, ZWINT

Gene list: CASC5
